ADAMTS2 (Homo sapiens): relations recorded in curated interaction databases

ADAMTS2 interacts with ADAM2 (IntAct/BioGRID) [PMID 28514442, 33961781]; ADAM30 (IntAct/BioGRID) [PMID 28514442, 33961781]; ADAM33 (BioGRID) [PMID 33961781]; ADAMTS4 (IntAct/BioGRID) [PMID 28514442, 33961781]; ADGRE4P (BioGRID) [PMID 33961781]; B3GNT2 (BioGRID) [PMID 26186194, 33961781]; C1orf54 (BioGRID) [PMID 33961781]; CCL3 (BioGRID) [PMID 33961781]; CD1B (IntAct/BioGRID) [PMID 26186194, 28514442, 33961781]; CLEC12A (IntAct/BioGRID) [PMID 26186194, 28514442, 33961781]; CLEC12B (BioGRID) [PMID 33961781]; CLEC2B (BioGRID) [PMID 33961781]; CST9L (BioGRID) [PMID 33961781]; DEFB135 (BioGRID) [PMID 33961781]; DEFB136 (BioGRID) [PMID 33961781]; DKKL1 (IntAct/BioGRID) [PMID 28514442, 33961781]; FUT3 (BioGRID) [PMID 33961781]; GALNT10 (BioGRID) [PMID 33961781]; GFRA3 (BioGRID) [PMID 33961781]; GPIHBP1 (BioGRID) [PMID 33961781]; H2BC9 (IntAct/BioGRID) [PMID 30021884]; HFE (BioGRID) [PMID 33961781]; HLA-DQA1 (BioGRID) [PMID 33961781]; IDS (IntAct/BioGRID) [PMID 26186194, 28514442, 33961781]; IGFL3 (BioGRID) [PMID 33961781].
ADAMTS2 interacts with INS (BioGRID) [PMID 33961781]; KLRC1 (BioGRID) [PMID 33961781]; KLRD1 (BioGRID) [PMID 33961781]; LGI1 (BioGRID) [PMID 33961781]; LIPH (BioGRID) [PMID 26186194]; LYPD4 (IntAct/BioGRID) [PMID 28514442, 33961781]; LYZL2 (BioGRID) [PMID 33961781]; MMP13 (BioGRID) [PMID 33961781]; MSTN (BioGRID) [PMID 33961781]; MYCN (BioGRID) [PMID 35013218]; PIK3R1 (BioGRID) [PMID 18624398]; PIK3R5 (IntAct) [PMID 18230642, 18624398]; PLA2G10 (BioGRID) [PMID 33961781]; PRG2 (IntAct/BioGRID) [PMID 26186194, 28514442, 33961781]; PSCA (BioGRID) [PMID 33961781]; RLN1 (BioGRID) [PMID 33961781]; SCGB2A2 (BioGRID) [PMID 33961781]; SDF2L1 (BioGRID) [PMID 33961781]; SLAMF1 (IntAct/BioGRID) [PMID 28514442]; SLURP1 (BioGRID) [PMID 33961781]; ST8SIA4 (IntAct/BioGRID) [PMID 28514442, 33961781]; SUSD4 (IntAct/BioGRID) [PMID 26186194, 28514442, 33961781]; TAFAZZIN (BioGRID) [PMID 26186194]; TAS1R2 (BioGRID) [PMID 33961781]; TCTN2 (IntAct/BioGRID) [PMID 28514442, 33961781].
ADAMTS2 interacts with TCTN3 (BioGRID) [PMID 33961781]; TMPRSS11B (IntAct/BioGRID) [PMID 28514442, 33961781]; UGT1A5 (BioGRID) [PMID 33961781].